Organism: Mus musculus
Source: Alliance of Genome Resources disease annotations
Evidence codes: IEA electronic annotation

Associated genes (1):
- Cfi (complement component factor i): implicated via orthology, IEA based on CFI (Hsa)

Disease: age related macular degeneration 13
An age related macular degeneration conferred by heterozygous mutation in the CFI gene on chromosome 4q25.
Identifier: DOID:0110025
Synonyms: ARMD13
Parent terms: is a age related macular degeneration
